# IRF2

Organism: Homo sapiens
Source: Harmonizome dataset MotifMap Predicted Transcription Factor Targets
Set type: transcription factor
Association: target gene-transcription factor associations predicted using known transcription factor binding site motifs
Measurement: association by computational motif search

interferon regulatory factor 2. IRF2 encodes interferon regulatory factor 2, a member of the interferon regulatory transcription factor (IRF) family. IRF2 competitively inhibits the IRF1-mediated transcriptional activation of interferons alpha and beta, and presumably other genes that employ IRF1 for transcription activation. However, IRF2 also functions as a transcriptional activator of histone H4. [provided by RefSeq, Jul 2008] (NCBI Entrez Gene Database, 3660)

Genes (1):
- CARINH (colitis associated IRF1 antisense regulator of intestinal homeostasis)
